Organism: Homo sapiens
Source: miEAA, miRTarBase mature

microRNAs (1):
- hsa-miR-335-5p

microRNA set: CNMD
